response to light stimulus (GO:0009416)
Rattus norvegicus, miEAA, GO Annotations indirect mature

microRNAs (11):
rno-let-7d-5p, rno-miR-376b-5p, rno-miR-124-3p, rno-miR-206-3p, rno-miR-10b-5p, rno-miR-134-5p, rno-miR-27a-5p, rno-miR-290, rno-miR-139-5p, rno-miR-132-3p, rno-miR-210-3p
